GO term: elastic fiber assembly
Species: Homo sapiens
Database: Gene Ontology annotations
Description: Assembly of the extracellular matrix fibers that enables the matrix to recoil after transient stretching.
Identifier: GO:0048251
Synonyms: elastic fibre assembly; elastin fiber assembly; elastin fibre assembly
Parent terms: is a extracellular matrix assembly; is a supramolecular fiber organization
Aspect: biological process
Evidence codes: IBA biological aspect of ancestor; IDA direct assay; IEA electronic annotation; IMP mutant phenotype; ISS sequence or structural similarity

Genes annotated directly (11):
- ATP7A (ATPase copper transporting alpha): involved in, ISS
- COL3A1 (collagen type III alpha 1 chain): involved in, IEA
- EFEMP2 (EGF-like fibulin extracellular matrix protein 2): involved in, IMP PMID:18973305; IMP PMID:27339457; ISS; IBA; 1 more
- EMILIN1 (elastin microfibril interfacer 1): involved in, ISS (occurs in aortic valve leaflet; part of aortic valve morphogenesis; part of positive regulation of extracellular matrix assembly); IEA
- FBLN5 (fibulin 5): involved in, IMP PMID:17035250; ISS; IBA; IEA
- FBN1 (fibrillin 1): involved in, IEA
- LOX (lysyl oxidase): involved in, IEA
- LTBP4 (latent transforming growth factor beta binding protein 4): involved in, ISS
- MFAP4 (microfibril associated protein 4): involved in, IDA (occurs in fibroblast of dermis) PMID:22355679; IBA
- MYH11 (myosin heavy chain 11): involved in, IMP PMID:16444274
- TNXB (tenascin XB): involved in, IMP PMID:15102077
